epithelial tube morphogenesis
Xenopus tropicalis, Gene Ontology annotations

The process in which the anatomical structures of a tube are generated and organized from an epithelium. Epithelial tubes transport gases, liquids and cells from one site to another and form the basic structure of many organs and tissues, with tube shape and organization varying from the single-celled excretory organ in Caenorhabditis elegans to the branching trees of the mammalian kidney and insect tracheal system.

Identifier: GO:0060562
Parent terms: is a morphogenesis of an epithelium; is a tube morphogenesis
Child terms with annotated genes: embryonic heart tube morphogenesis (7); branching morphogenesis of an epithelial tube (1); renal tubule morphogenesis (5); otic vesicle morphogenesis (1); epithelial tube formation (15)
Aspect: biological process
Evidence codes: IEA electronic annotation

Genes annotated directly (1):
- bmp4 (bone morphogenetic protein 4): acts upstream of or within, IEA

Further genes annotated to more specific terms (25):
dvl2 fuz kif26b sox9 slc39a12 cdk2ap2 ccdc40 ctnnd1 cemip2 fzd6 vasp rfx2 grhl2 setdb2 irx1 pnhd fzd8 phactr4 tcf21 hey1 foxn4 LOC101731483 LOC108648942 wt1 vangl2
